Organism: Xenopus tropicalis
Source: Alliance of Genome Resources disease annotations
Evidence codes: IEA electronic annotation

Associated genes (1):
- ccnd1 (cyclin D1): marker via orthology, IEA based on CCND1 (Hsa)

Disease: pancreatic solid pseudopapillary carcinoma
A pancreatic carcinoma that is characterized by its papillary architecture.
Identifier: DOID:6827
Parent terms: is a pancreatic carcinoma
